Pseudomyrmex penetrator: curated Gene Ontology annotations
Source: UniProt-GOA
Evidence codes: IDA direct assay

cytolysis in another organism (biological process, GO:0051715)
- C0HLS3 (DELTA-pseudomyrmecitoxin-Pp1a subunit B): involved in, IDA PMID:33344898
- C0HLS2 (DELTA-pseudomyrmecitoxin-Pp1a subunit A): involved in, IDA PMID:33344898

defense response to insect (biological process, GO:0002213)
- C0HLS3: involved in, IDA in interaction with taxon 7375 PMID:33344898
- C0HLS2: involved in, IDA in interaction with taxon 7375 PMID:33344898

venom-mediated perturbation of biological process (biological process, GO:0035738)
- C0HLS3: involved in, IDA in interaction with taxon 7375 PMID:33344898
- C0HLS2: involved in, IDA in interaction with taxon 7375 PMID:33344898

extracellular region (cellular component, GO:0005576)
- C0HLS3: located in, IDA PMID:33344898
- C0HLS2: located in, IDA PMID:33344898

toxin activity (molecular function, GO:0090729)
- C0HLS3: enables, IDA in interaction with taxon 7375 PMID:33344898
- C0HLS2: enables, IDA in interaction with taxon 7375 PMID:33344898
